Elevated expression in Late spermatids (cell type) (part 4 of 5)
Homo sapiens, Human Protein Atlas

Genes, continued:
- ACTBL2: (cell type enhanced, 1.2 nCPM)
- HSF2BP: (cell type enhanced, 45.3 nCPM)
- CCDC88A: (cell type enhanced, 1269.6 nCPM)
- IL17RD: (cell type enhanced, 42.4 nCPM)
- SPMIP9: (group enriched, 4156.6 nCPM)
- MRPL28: (cell type enhanced, 365.3 nCPM)
- TMEM186: (cell type enhanced, 190.0 nCPM)
- ZNF543 (zinc finger protein 543): (cell type enhanced, 19.8 nCPM)
- VANGL1: (cell type enhanced, 83.5 nCPM)
- DDX52: (cell type enhanced, 91.6 nCPM)
- CHID1: (cell type enhanced, 722.5 nCPM)
- CBY2: (group enriched, 2164.1 nCPM)
- COA8: (cell type enhanced, 574.4 nCPM)
- NSUN4: (cell type enriched, 922.0 nCPM)
- ILRUN: (cell type enhanced, 596.3 nCPM)
- ALKBH7 (alkB homolog 7, RNA demethylase): (cell type enhanced, 13356.8 nCPM)
- KIF24: (cell type enhanced, 68.1 nCPM)
- IPO13: (cell type enhanced, 157.4 nCPM)
- FLAD1: (cell type enhanced, 126.0 nCPM)
- PLEKHA1: (cell type enhanced, 635.3 nCPM)
- CLXN: (group enriched, 735.6 nCPM)
- TMEM239: (cell type enriched, 183.2 nCPM)
- PLEKHO1: (cell type enhanced, 525.8 nCPM)
- REEP6: (cell type enriched, 5757.5 nCPM)
- PCYT1B: (cell type enhanced, 156.0 nCPM)
- ZFHX2 (zinc finger homeobox 2): (cell type enhanced, 79.8 nCPM)
- ZPBP2: (cell type enhanced, 107.3 nCPM)
- GPR151: (cell type enhanced, 1.2 nCPM)
- OR51B5: (group enriched, 6.8 nCPM)
- AJM1: (cell type enhanced, 39.6 nCPM)
- CAMK4 (calcium/calmodulin dependent protein kinase IV): (cell type enhanced, 158.6 nCPM)
- COMP: (cell type enhanced, 148.5 nCPM)
- EFCAB9: (group enriched, 35.4 nCPM)
- SSX2IP (SSX family member 2 interacting protein): (cell type enhanced, 1688.0 nCPM)
- TMEM63B: (cell type enhanced, 141.7 nCPM)
- C8orf74: (group enriched, 209.5 nCPM)
- UGT1A4: (group enriched, 4.1 nCPM)
- ENSG00000259060: (cell type enhanced, 3.0 nCPM)
- SLC25A39: (cell type enhanced, 1349.3 nCPM)
- FAM217A (family with sequence similarity 217 member A): (group enriched, 703.6 nCPM)
- ENSG00000280778: (cell type enhanced, 1.5 nCPM)
- SPACDR: (group enriched, 448.0 nCPM)
- ZBED11: (cell type enhanced, 110.0 nCPM)
- FABP12: (cell type enhanced, 207.1 nCPM)
- DHX57: (group enriched, 625.1 nCPM)
- USP2: (group enriched, 1912.0 nCPM)
- FAM47A: (group enriched, 3.5 nCPM)
- EHD1: (group enriched, 3099.1 nCPM)
- MS4A18: (cell type enhanced, 9.2 nCPM)
- MTMR2: (cell type enhanced, 217.7 nCPM)
- LYPD6: (cell type enhanced, 409.4 nCPM)
- RNFT1: (cell type enhanced, 105.1 nCPM)
- GEMIN4: (group enriched, 246.0 nCPM)
- PLAAT5: (cell type enhanced, 1549.0 nCPM)
- VCF1: (cell type enhanced, 2602.2 nCPM)
- CNBD2: (cell type enhanced, 146.8 nCPM)
- CCDC27 (coiled-coil domain containing 27): (cell type enhanced, 54.8 nCPM)
- TGIF2LX: (group enriched, 62.6 nCPM)
- SLC25A37: (cell type enhanced, 1652.1 nCPM)
- CFAP410: (cell type enhanced, 320.2 nCPM)
- PKD2L1: (cell type enhanced, 34.8 nCPM)
- CDHR2: (group enriched, 1182.2 nCPM)
- EFCAB11: (group enriched, 366.5 nCPM)
- PTDSS2: (cell type enhanced, 255.3 nCPM)
- CPT1C: (cell type enhanced, 57.8 nCPM)
- ACR: (group enriched, 70.9 nCPM)
- YPEL5: (cell type enhanced, 930.8 nCPM)
- DRC1: (cell type enhanced, 499.1 nCPM)
- ZCCHC2: (cell type enhanced, 223.4 nCPM)
- XPNPEP3: (cell type enhanced, 457.5 nCPM)
- OPLAH: (group enriched, 400.1 nCPM)
- MRPS7 (mitochondrial ribosomal protein S7): (cell type enhanced, 846.0 nCPM)
- SOHLH2: (group enriched, 125.3 nCPM)
- EXOC3L1: (cell type enhanced, 7.9 nCPM)
- ZFYVE1: (cell type enhanced, 181.3 nCPM)
- CHPT1: (cell type enhanced, 1239.4 nCPM)
- CADM4: (cell type enhanced, 61.4 nCPM)
- SACK1F: (cell type enhanced, 116.1 nCPM)
- PACS2: (cell type enhanced, 181.9 nCPM)
- POLR2D: (cell type enhanced, 129.8 nCPM)
- TEX15: (cell type enhanced, 69.4 nCPM)
- EPHB2: (cell type enhanced, 366.1 nCPM)
- GID4: (group enriched, 1672.0 nCPM)
- SELENOM: (cell type enhanced, 745.7 nCPM)
- DKKL1: (group enriched, 3112.0 nCPM)
- SPA17: (group enriched, 3590.4 nCPM)
- IGKV1D-13: (group enriched, 9.8 nCPM)
- NRIP3: (cell type enhanced, 688.7 nCPM)
- ANKRD13B: (cell type enhanced, 3.0 nCPM)
- DLGAP4: (cell type enhanced, 302.5 nCPM)
- PRSS21: (cell type enhanced, 298.5 nCPM)
- FKBP6: (group enriched, 31.7 nCPM)
- ZNF420: (cell type enhanced, 266.6 nCPM)
- SPANXC: (cell type enriched, 2256.5 nCPM)
- STYX: (cell type enhanced, 133.2 nCPM)
- CST8 (cystatin 8): (group enriched, 149.4 nCPM)
- COX8C: (cell type enhanced, 865.5 nCPM)
- CCDC15: (cell type enhanced, 62.4 nCPM)
- LRRC72: (group enriched, 51.4 nCPM)
- OPN5: (group enriched, 48.5 nCPM)
- SIRPD: (group enriched, 520.9 nCPM)
- ENSG00000281613: (cell type enhanced, 2.0 nCPM)
- SPATC1 (spermatogenesis and centriole associated 1): (group enriched, 674.4 nCPM)
- PAGE3: (group enriched, 430.0 nCPM)
- CCT6B: (cell type enhanced, 225.0 nCPM)
- ZNF451: (cell type enhanced, 660.7 nCPM)
- SPATA25: (cell type enhanced, 69.4 nCPM)
- MTRF1L: (cell type enhanced, 75.4 nCPM)
- RAB8B: (cell type enhanced, 617.2 nCPM)
- MAPKAPK3: (cell type enhanced, 170.3 nCPM)
- ARHGAP11B (Rho GTPase activating protein 11B): (cell type enhanced, 1.7 nCPM)
- PARD6A: (cell type enriched, 487.2 nCPM)
- SGCB: (cell type enhanced, 300.1 nCPM)
- EFCAB6: (cell type enhanced, 802.6 nCPM)
- VAC14: (cell type enriched, 607.5 nCPM)
- GNAI2: (cell type enhanced, 487.7 nCPM)
- PCYT2: (cell type enriched, 5103.1 nCPM)
- JRKL: (cell type enhanced, 128.3 nCPM)
- MRPS21: (cell type enhanced, 922.0 nCPM)
- ATF7-NPFF: (cell type enhanced, 2.1 nCPM)
- PCBP4: (cell type enhanced, 167.1 nCPM)
- SRP54: (cell type enriched, 1633.3 nCPM)
- TCP10L: (cell type enhanced, 30.9 nCPM)
- PMFBP1: (cell type enhanced, 464.5 nCPM)
- XYLT2: (cell type enhanced, 121.3 nCPM)
- CUL1: (cell type enhanced, 949.8 nCPM)
- KIFC3: (cell type enhanced, 639.4 nCPM)
- GNRH2: (cell type enhanced, 3.4 nCPM)
- PIERCE1: (group enriched, 685.5 nCPM)
- LVRN: (cell type enhanced, 123.3 nCPM)
- WHR1: (cell type enhanced, 22.0 nCPM)
- KRTAP5-9: (cell type enhanced, 10.1 nCPM)
- ERMARD: (cell type enhanced, 65.0 nCPM)
- TRIML2: (cell type enhanced, 5.9 nCPM)
- PHLDA3: (cell type enhanced, 225.7 nCPM)
- FUNDC2 (FUN14 domain containing 2): (cell type enriched, 2446.5 nCPM)
- FEM1C: (cell type enhanced, 146.7 nCPM)
- DNAJA3: (cell type enhanced, 32.8 nCPM)
- CFAP100 (cilia and flagella associated protein 100): (cell type enhanced, 1113.7 nCPM)
- PRKCZ: (group enriched, 1336.6 nCPM)
- ZNF544: (cell type enhanced, 52.1 nCPM)
- CIPC: (cell type enhanced, 3.1 nCPM)
- TSSK3: (cell type enriched, 2410.1 nCPM)
- ZBTB3: (cell type enhanced, 17.5 nCPM)
- KIF3B (kinesin family member 3B): (cell type enhanced, 156.4 nCPM)
- SH3GL3 (SH3 domain containing GRB2 like 3, endophilin A3): (cell type enhanced, 2395.6 nCPM)
- TSSK2: (group enriched, 5700.9 nCPM)
- OPTN: (cell type enhanced, 1618.8 nCPM)
- CD19: (cell type enhanced, 9.4 nCPM)
- IQCF5: (group enriched, 3724.7 nCPM)
- ADD2: (cell type enhanced, 91.3 nCPM)
- PABPC1L2A: (cell type enriched, 180.9 nCPM)
- CPNE9: (cell type enhanced, 99.9 nCPM)
- CCDC200: (cell type enriched, 3420.5 nCPM)
- C10orf67: (cell type enhanced, 79.1 nCPM)
- PFKP: (cell type enhanced, 287.5 nCPM)
- CIZ1: (cell type enhanced, 115.9 nCPM)
- IDH3B (isocitrate dehydrogenase (NAD(+)) 3 non-catalytic subunit beta): (cell type enhanced, 169.3 nCPM)
- BTG4: (cell type enhanced, 280.3 nCPM)
- LIN28A: (cell type enriched, 111.0 nCPM)
- NT5DC4: (cell type enhanced, 9.1 nCPM)
- TADA2B: (cell type enhanced, 78.7 nCPM)
- TAF10 (TATA-box binding protein associated factor 10): (cell type enhanced, 302.1 nCPM)
- RGS6: (cell type enhanced, 531.1 nCPM)
- PSMC5: (cell type enhanced, 2133.5 nCPM)
- DDX49: (cell type enhanced, 184.1 nCPM)
- SPMAP2L: (cell type enhanced, 33.0 nCPM)
- BAG1: (cell type enhanced, 4335.2 nCPM)
- OR2AK2: (cell type enhanced, 2.0 nCPM)
- BTBD17: (cell type enhanced, 6.4 nCPM)
- YWHAE (tyrosine 3-monooxygenase/tryptophan 5-monooxygenase activation protein epsilon): (cell type enhanced, 238.3 nCPM)
- TEKT5: (group enriched, 237.9 nCPM)
- MFAP2: (cell type enhanced, 2.5 nCPM)
- TRIM46: (cell type enhanced, 12.5 nCPM)
- PSMB11: (group enriched, 3.7 nCPM)
- LYRM1: (cell type enhanced, 779.3 nCPM)
- TUBA3E: (cell type enhanced, 116.8 nCPM)
- PEDS1: (cell type enriched, 153.5 nCPM)
- NKX2-4: (cell type enhanced, 3.2 nCPM)
- RSPH14: (cell type enhanced, 415.5 nCPM)
- MRPL40: (cell type enhanced, 226.7 nCPM)
- LSMEM1: (cell type enhanced, 38.7 nCPM)
- SLC49A3: (cell type enhanced, 55.6 nCPM)
- ACTR8: (cell type enhanced, 133.4 nCPM)
- MEX3D: (cell type enriched, 604.8 nCPM)
- IRGC: (group enriched, 3335.2 nCPM)
- TMEM215: (group enriched, 574.8 nCPM)
- ESRP2: (cell type enhanced, 141.9 nCPM)
- RPL10L: (group enriched, 279.5 nCPM)
- POC1A: (cell type enhanced, 116.4 nCPM)
- EFHD2: (cell type enhanced, 355.1 nCPM)
- RPL35: (cell type enhanced, 9439.9 nCPM)
- ADM5: (cell type enhanced, 7.3 nCPM)
- UBXN6: (cell type enriched, 2483.8 nCPM)
- DUSP13B: (cell type enhanced, 83.1 nCPM)
- TIMP2: (cell type enhanced, 684.1 nCPM)
- TTLL13 (tubulin tyrosine ligase like 13): (group enriched, 5.2 nCPM)
- REXO1: (group enriched, 314.2 nCPM)
- NARF: (cell type enhanced, 781.4 nCPM)
- DCC: (cell type enhanced, 291.7 nCPM)
- EPHA6: (group enriched, 463.7 nCPM)
- PAQR5: (cell type enhanced, 226.3 nCPM)
- CISD1: (cell type enhanced, 479.0 nCPM)
- SLC5A10: (cell type enhanced, 84.7 nCPM)
- PRKAR1B: (cell type enhanced, 228.3 nCPM)
- CALM3: (cell type enhanced, 3493.7 nCPM)
- CT83: (cell type enriched, 4893.7 nCPM)
- FXR1: (cell type enhanced, 2893.2 nCPM)
- HOXA3: (cell type enhanced, 92.4 nCPM)
- NPIPB6: (group enriched, 198.1 nCPM)
- ACOT7: (cell type enhanced, 213.7 nCPM)
- STX8: (group enriched, 1546.7 nCPM)
- ZWILCH: (cell type enhanced, 117.2 nCPM)
- FANCD2OS: (cell type enhanced, 1078.7 nCPM)
- DRC4: (cell type enhanced, 408.8 nCPM)
- ZNF280B (zinc finger protein 280B): (cell type enhanced, 21.5 nCPM)
- CILP2: (group enriched, 29.0 nCPM)
- ENSG00000256500: (group enriched, 6.1 nCPM)
- IQCJ: (cell type enhanced, 40.3 nCPM)
- COX7A2: (cell type enhanced, 4786.3 nCPM)
- YBX2: (cell type enhanced, 126.3 nCPM)
- LIPT2: (cell type enhanced, 35.4 nCPM)
- SLAMF9: (cell type enhanced, 63.7 nCPM)
- CFAP90: (group enriched, 527.2 nCPM)
- FBRS: (cell type enhanced, 191.8 nCPM)
- P4HTM: (cell type enhanced, 230.1 nCPM)
- LITAFD: (group enriched, 328.3 nCPM)
- LRRC9: (cell type enhanced, 139.1 nCPM)
- TMEM191C: (group enriched, 1294.6 nCPM)
- MON1A: (group enriched, 60.3 nCPM)
- SPATA33: (cell type enhanced, 5815.3 nCPM)
- FKBP3: (cell type enhanced, 621.5 nCPM)
- TMEM132E: (cell type enhanced, 10.7 nCPM)
- TMA7: (cell type enhanced, 1589.2 nCPM)
- ZNF551 (zinc finger protein 551): (group enriched, 2.0 nCPM)
- FAM221B: (group enriched, 125.4 nCPM)
- COX5A: (cell type enhanced, 1085.7 nCPM)
- MATCAP2: (cell type enhanced, 108.2 nCPM)
- SELENOK: (cell type enhanced, 1531.1 nCPM)
- DRC9: (cell type enhanced, 666.1 nCPM)
- HIPK4: (cell type enhanced, 39.5 nCPM)
- SPANXN4: (group enriched, 366.3 nCPM)
- TXLNB: (group enriched, 56.9 nCPM)
- SACK1C: (cell type enhanced, 8.3 nCPM)
- ITPKA: (cell type enriched, 300.6 nCPM)
- LARP6 (La ribonucleoprotein 6, translational regulator): (cell type enhanced, 328.2 nCPM)
- BRK1: (cell type enhanced, 3909.2 nCPM)
- REN: (cell type enhanced, 58.5 nCPM)
- ELAC1: (cell type enhanced, 2.7 nCPM)
- PCP2: (cell type enriched, 6837.6 nCPM)
- HGS: (cell type enhanced, 230.9 nCPM)
- LYZL2: (group enriched, 231.0 nCPM)
- ETV2: (cell type enriched, 830.1 nCPM)
- ACKR5: (group enriched, 265.4 nCPM)
- AQP5: (cell type enriched, 6777.5 nCPM)
- GPR18: (cell type enhanced, 301.2 nCPM)
- RARA: (cell type enhanced, 303.7 nCPM)
- HASPIN: (cell type enhanced, 9.7 nCPM)
- PRM3: (cell type enriched, 5420.2 nCPM)
- SERPINA5: (cell type enhanced, 84.1 nCPM)
- PPP1R11: (cell type enriched, 888.0 nCPM)
- CAP1: (cell type enhanced, 650.1 nCPM)
- PURG: (cell type enhanced, 33.2 nCPM)
- OTOG: (group enriched, 40.2 nCPM)
- PNMA1: (cell type enhanced, 81.5 nCPM)
- NDUFS8: (cell type enhanced, 1355.2 nCPM)
- HEMK1: (group enriched, 221.6 nCPM)
- SPANXB1: (cell type enriched, 2940.3 nCPM)
- DUS4L-BCAP29: (cell type enhanced, 1.0 nCPM)
- VPS51: (cell type enhanced, 374.6 nCPM)
- LRRC36: (cell type enhanced, 166.0 nCPM)
- DORIP1: (group enriched, 175.7 nCPM)
- CCDC154: (cell type enhanced, 14.1 nCPM)
- EPYC: (cell type enhanced, 1.1 nCPM)
- CRISP2: (cell type enriched, 40585.2 nCPM)
- BTN3A3: (cell type enhanced, 32.2 nCPM)
- C8orf48: (group enriched, 88.8 nCPM)
- PRKAR2A: (group enriched, 1852.2 nCPM)
- NDUFS7: (cell type enhanced, 591.1 nCPM)
- CKLF-CMTM1: (cell type enhanced, 14.2 nCPM)
- NDUFA11: (cell type enhanced, 602.8 nCPM)
- CCDC179: (group enriched, 2727.6 nCPM)
- CSNK2A2: (cell type enhanced, 404.8 nCPM)
- UQCC2: (cell type enhanced, 1702.3 nCPM)
- PSME3IP1: (cell type enhanced, 344.0 nCPM)
- SPATA18: (cell type enriched, 3633.7 nCPM)
- PIPOX: (cell type enhanced, 864.1 nCPM)
- BET1L: (cell type enhanced, 232.4 nCPM)
- C19orf47: (cell type enhanced, 43.7 nCPM)
- LMBR1L: (cell type enhanced, 271.3 nCPM)
- TIMD4: (cell type enhanced, 2823.6 nCPM)
- DNAJC5G: (cell type enhanced, 122.1 nCPM)
- REM2: (cell type enhanced, 13.5 nCPM)
- SPATA7: (cell type enhanced, 1636.5 nCPM)
- PDZD9: (cell type enhanced, 10.6 nCPM)
- PRKRA: (cell type enhanced, 456.3 nCPM)
- OR6P1: (cell type enhanced, 1.0 nCPM)
- SNAP29 (synaptosome associated protein 29): (cell type enhanced, 193.4 nCPM)
- WIPI2: (cell type enhanced, 302.1 nCPM)
- GARIN2: (group enriched, 432.0 nCPM)
- MRPS15: (cell type enhanced, 3284.9 nCPM)
- CRIP3: (cell type enhanced, 14.3 nCPM)
- ANKRD60 (ankyrin repeat domain 60): (cell type enhanced, 13.5 nCPM)
- SPATA45: (group enriched, 186.8 nCPM)
- PRSS55 (serine protease 55): (group enriched, 49.9 nCPM)
- HVCN1: (cell type enhanced, 100.7 nCPM)
- SLC22A31: (cell type enhanced, 62.5 nCPM)
- WBP2NL: (group enriched, 1365.1 nCPM)
- CCDC63: (group enriched, 389.5 nCPM)
- ENSG00000284512: (cell type enhanced, 17.3 nCPM)
- DNAJC24: (cell type enhanced, 356.3 nCPM)
- PINK1: (cell type enhanced, 244.8 nCPM)
- RAB33B: (cell type enhanced, 94.1 nCPM)
- POMZP3: (cell type enhanced, 85.9 nCPM)
- SCN3B: (cell type enhanced, 50.9 nCPM)
- DPCD (deleted in primary ciliary dyskinesia homolog (mouse)): (cell type enhanced, 1610.2 nCPM)
- SRRD: (cell type enhanced, 83.9 nCPM)
- MTX1: (cell type enhanced, 11.8 nCPM)
- RAD51AP1: (cell type enhanced, 121.3 nCPM)
- GABRG3: (cell type enhanced, 332.2 nCPM)
- WBP1L: (cell type enriched, 795.8 nCPM)
- SH3RF2: (cell type enriched, 13187.8 nCPM)
- DNAH8: (cell type enhanced, 20.9 nCPM)
- DRC10: (cell type enhanced, 134.6 nCPM)
- SYCE1L: (cell type enhanced, 86.3 nCPM)
- FBXO25: (cell type enhanced, 375.1 nCPM)
- PEX11A: (cell type enhanced, 60.2 nCPM)
- TSPAN6: (group enriched, 3513.3 nCPM)
- CPEB3: (cell type enhanced, 710.3 nCPM)
- IGSF11: (cell type enhanced, 533.6 nCPM)
- ENSG00000286022: (cell type enhanced, 8.7 nCPM)
- RPL39L: (cell type enhanced, 268.6 nCPM)
- CIMAP1B: (group enriched, 1271.3 nCPM)
- DHRS1: (cell type enhanced, 22.5 nCPM)
- SNF8 (SNF8 subunit of ESCRT-II): (cell type enhanced, 480.9 nCPM)
- TSR1: (cell type enhanced, 116.7 nCPM)
- TSC22D1: (cell type enhanced, 1684.1 nCPM)
- LRRD1: (cell type enhanced, 11.9 nCPM)
- DBN1: (cell type enhanced, 68.1 nCPM)
- TMEM86A: (cell type enhanced, 20.1 nCPM)
- INPP1: (group enriched, 1284.7 nCPM)
- C12orf56: (cell type enhanced, 57.8 nCPM)
- CCDC54: (group enriched, 5192.1 nCPM)
- DPYSL4: (cell type enhanced, 14.5 nCPM)
- TRPT1: (cell type enhanced, 100.5 nCPM)
- ERICH3: (cell type enhanced, 532.9 nCPM)
- NUDT10 (nudix hydrolase 10): (cell type enhanced, 8.4 nCPM)
- CSDE1: (cell type enhanced, 939.1 nCPM)
- CCDC90B: (cell type enhanced, 306.2 nCPM)
- USP30: (cell type enhanced, 90.5 nCPM)
- LRRC71: (cell type enhanced, 969.3 nCPM)
- FAM222A (family with sequence similarity 222 member A): (cell type enhanced, 117.5 nCPM)
- ZNF567: (cell type enhanced, 177.4 nCPM)
- CYP2R1: (cell type enhanced, 146.1 nCPM)
- SSU72: (cell type enhanced, 1130.7 nCPM)
- HTR5A: (cell type enhanced, 21.6 nCPM)
- BPIFB3: (cell type enhanced, 8.8 nCPM)
- ZAN: (cell type enhanced, 43.5 nCPM)
- SPMIP11: (group enriched, 336.1 nCPM)
- ZNF675: (cell type enhanced, 305.8 nCPM)
- CHD5: (cell type enhanced, 134.3 nCPM)
- POPDC3: (cell type enhanced, 22.8 nCPM)
- GALNTL5: (cell type enhanced, 876.2 nCPM)
- YBEY: (group enriched, 354.5 nCPM)
- ANTKMT: (cell type enhanced, 785.0 nCPM)
- TBC1D28: (cell type enhanced, 19.6 nCPM)
- CCDC197: (cell type enriched, 568.9 nCPM)
- CNTNAP4: (cell type enhanced, 2.7 nCPM)
- DSG4: (cell type enhanced, 2.1 nCPM)
- ZNF474: (cell type enriched, 588.5 nCPM)
- MRPL36: (cell type enhanced, 598.7 nCPM)
- ZC2HC1C: (cell type enhanced, 280.2 nCPM)
- ABHD2: (cell type enhanced, 805.5 nCPM)
- TRPV6: (cell type enhanced, 16.0 nCPM)
- PINX1 (PIN2 (TERF1) interacting telomerase inhibitor 1): (cell type enhanced, 28.7 nCPM)
- ACTL7B: (group enriched, 520.1 nCPM)
- IGSF9: (cell type enhanced, 44.5 nCPM)
- OSBPL10: (cell type enhanced, 1990.4 nCPM)
- INCA1: (cell type enhanced, 512.8 nCPM)
- PELI3: (cell type enhanced, 15.8 nCPM)
- GPC2: (cell type enhanced, 7.7 nCPM)
- CLMN: (cell type enhanced, 515.6 nCPM)
- TOM1L1: (cell type enhanced, 310.3 nCPM)
- PPP2R2B: (cell type enhanced, 1600.0 nCPM)
- POLR1D: (cell type enhanced, 1306.1 nCPM)
- CUL9: (group enriched, 2360.0 nCPM)
- PARP3: (cell type enhanced, 20.9 nCPM)
- LOC730098: (cell type enriched, 2680.2 nCPM)
- HGFAC: (cell type enhanced, 207.0 nCPM)
- ARL9: (cell type enhanced, 442.5 nCPM)
- YPEL1: (group enriched, 1955.4 nCPM)
- SERAC1: (cell type enhanced, 162.4 nCPM)
- NECAB2: (cell type enhanced, 82.4 nCPM)
- UTS2B: (cell type enhanced, 15.0 nCPM)
- UFC1: (cell type enhanced, 636.7 nCPM)
- FAM163B: (cell type enhanced, 50.6 nCPM)
- CREB3: (group enriched, 692.4 nCPM)
- TMA16: (cell type enhanced, 252.1 nCPM)
- WDR54: (cell type enhanced, 189.1 nCPM)
- CATSPERQ: (cell type enhanced, 6.9 nCPM)
- GRAMD1C: (cell type enhanced, 153.6 nCPM)
- ATL3: (group enriched, 1114.1 nCPM)
- OR9H1: (cell type enhanced, 1.0 nCPM)
- AGPAT3: (cell type enhanced, 292.5 nCPM)
- FAM120B: (cell type enriched, 2298.9 nCPM)
- HSF5: (cell type enhanced, 17.0 nCPM)
- FKBP7: (cell type enhanced, 65.1 nCPM)
- SLC2A8: (cell type enhanced, 582.2 nCPM)
- TLK2: (cell type enhanced, 333.8 nCPM)
- ZBTB39: (cell type enhanced, 31.4 nCPM)
- B9D1: (cell type enhanced, 223.8 nCPM)
- MRC2: (cell type enhanced, 200.7 nCPM)
- CD40LG: (cell type enhanced, 10.9 nCPM)
- TTLL8: (cell type enhanced, 24.7 nCPM)
- TTLL10: (cell type enriched, 1302.6 nCPM)
- GINM1: (cell type enhanced, 698.4 nCPM)
- NTRK3: (cell type enhanced, 226.3 nCPM)
- NPRL2: (cell type enhanced, 93.2 nCPM)
- IQCN: (cell type enhanced, 141.7 nCPM)
- ODF1: (cell type enhanced, 586.8 nCPM)
- CBX2: (cell type enhanced, 67.4 nCPM)
- C9orf50: (cell type enriched, 390.4 nCPM)
- SEC14L1: (cell type enhanced, 1361.1 nCPM)
- LRRC8C: (group enriched, 9.5 nCPM)
- ZNF573: (cell type enhanced, 452.4 nCPM)
- BAG6: (cell type enhanced, 612.0 nCPM)
- PPM1G: (group enriched, 5463.9 nCPM)
- NICOL1: (cell type enhanced, 575.9 nCPM)
- OBSL1 (obscurin like cytoskeletal adaptor 1): (group enriched, 2928.9 nCPM)
- MGAM: (cell type enhanced, 308.0 nCPM)
- ENSG00000267618: (cell type enhanced, 2.6 nCPM)
- PIP5KL1: (cell type enhanced, 39.6 nCPM)
- KCNG1: (cell type enhanced, 34.6 nCPM)
- TSNAXIP1: (cell type enhanced, 286.4 nCPM)
- ACE: (group enriched, 55.1 nCPM)
- POC1B: (cell type enhanced, 168.8 nCPM)
- MORN5: (group enriched, 996.5 nCPM)
- FAM229A: (cell type enhanced, 5145.6 nCPM)
- CXXC5: (cell type enhanced, 250.5 nCPM)
- ASCC2: (cell type enhanced, 200.2 nCPM)
- NEURL1: (cell type enhanced, 788.9 nCPM)
- CPTP: (cell type enhanced, 286.3 nCPM)
- FAM240C: (cell type enhanced, 8.4 nCPM)
- KLF14: (cell type enhanced, 5.5 nCPM)
- KLHL7: (cell type enhanced, 382.0 nCPM)
- KIF2B: (group enriched, 765.2 nCPM)
- SEPTIN12: (group enriched, 155.3 nCPM)
- ZNF709: (group enriched, 24.2 nCPM)
- TMCO2: (group enriched, 1496.9 nCPM)
- CCT7: (cell type enhanced, 360.8 nCPM)
- HARBI1: (cell type enhanced, 110.2 nCPM)
- TNIP3: (cell type enhanced, 92.0 nCPM)
- RHBDD2: (cell type enhanced, 530.6 nCPM)
- DUSP15: (cell type enriched, 1777.2 nCPM)
- FBXO43: (cell type enhanced, 10.8 nCPM)
- UBE2N: (cell type enriched, 13825.1 nCPM)
- PRAME: (cell type enhanced, 4.7 nCPM)
- NDUFV3: (cell type enriched, 2576.9 nCPM)
- NUP58: (cell type enhanced, 400.4 nCPM)
- SOD1 (superoxide dismutase 1): (cell type enhanced, 1476.3 nCPM)
- RAB3IP (RAB3A interacting protein): (cell type enhanced, 475.1 nCPM)
- WDR88: (cell type enhanced, 20.5 nCPM)
- ERICH6: (group enriched, 128.5 nCPM)
- CCSER2: (group enriched, 8992.9 nCPM)
- GPS1 (G protein pathway suppressor 1): (cell type enhanced, 137.3 nCPM)
- JPT1: (cell type enhanced, 1773.5 nCPM)
- PGAP6: (cell type enhanced, 175.3 nCPM)
- FRAT2: (cell type enhanced, 65.1 nCPM)
- DRICH1: (group enriched, 1462.2 nCPM)
- IGFL3: (cell type enhanced, 1.1 nCPM)
- MCRIP2: (cell type enhanced, 994.4 nCPM)
- CDH22: (cell type enhanced, 54.8 nCPM)
- ASRGL1 (asparaginase and isoaspartyl peptidase 1): (cell type enhanced, 893.8 nCPM)
- CHST8: (cell type enhanced, 132.7 nCPM)
- SMIM21: (group enriched, 70.3 nCPM)
- TUFM: (cell type enhanced, 1008.2 nCPM)
- IL13RA2: (cell type enhanced, 69.0 nCPM)
- LRRC18: (group enriched, 10.4 nCPM)
- LRRC49: (cell type enhanced, 175.8 nCPM)
- CNNM1 (cyclin and CBS domain divalent metal cation transport mediator 1): (cell type enhanced, 151.8 nCPM)
- LPP: (cell type enhanced, 2886.1 nCPM)
- LAMB4: (cell type enhanced, 18.2 nCPM)
- FSCN3: (cell type enriched, 4216.6 nCPM)
- LGALS8: (cell type enhanced, 345.0 nCPM)
- HCAR1: (cell type enhanced, 8.2 nCPM)
- TRAV8-2: (cell type enhanced, 1.5 nCPM)
- MRPL41: (cell type enhanced, 1160.4 nCPM)
- RMI2: (cell type enhanced, 280.3 nCPM)
- ZNF20: (cell type enhanced, 69.0 nCPM)
- IAH1: (cell type enhanced, 756.6 nCPM)
- ENSG00000273217: (cell type enhanced, 7.5 nCPM)
- TYW2: (cell type enhanced, 36.4 nCPM)
- DRC5: (group enriched, 534.6 nCPM)
- SLAMF1: (cell type enhanced, 14.8 nCPM)
- SAC3D1: (cell type enhanced, 180.3 nCPM)
- GGTLC1 (gamma-glutamyltransferase light chain 1): (group enriched, 226.1 nCPM)
- BSCL2: (cell type enhanced, 13.8 nCPM)
- GRK6: (cell type enhanced, 139.4 nCPM)
- IZUMO4: (group enriched, 4016.7 nCPM)
- NOTCH2NLR: (cell type enhanced, 2.5 nCPM)
- TPPP2: (cell type enriched, 16490.7 nCPM)
- AANAT: (group enriched, 50.3 nCPM)
- GPRC5D: (cell type enhanced, 25.9 nCPM)
- AKNAD1: (cell type enhanced, 35.9 nCPM)
- DNALI1: (cell type enhanced, 1404.5 nCPM)
- SELENOV: (cell type enriched, 422.5 nCPM)
- NDNF: (cell type enhanced, 291.7 nCPM)
- NIT1: (cell type enhanced, 141.7 nCPM)
- RABAC1: (cell type enhanced, 1139.2 nCPM)
- FAM76B: (group enriched, 665.4 nCPM)
- IGSF22: (cell type enhanced, 10.7 nCPM)
- C12orf42: (cell type enhanced, 537.9 nCPM)
- PITX3: (cell type enhanced, 10.1 nCPM)
- PBXIP1: (cell type enhanced, 280.9 nCPM)
- ULBP2: (cell type enhanced, 13.3 nCPM)
- MRRF: (cell type enhanced, 280.9 nCPM)
- GFRA2: (cell type enhanced, 422.3 nCPM)
- H3Y2: (group enriched, 3.3 nCPM)
- SLC10A6: (cell type enhanced, 322.4 nCPM)
- SGCA (sarcoglycan alpha): (cell type enriched, 1094.4 nCPM)
- WTIP: (cell type enhanced, 78.5 nCPM)
- PPM1J: (group enriched, 258.5 nCPM)
- VWA2: (cell type enhanced, 43.1 nCPM)
- ELP5: (group enriched, 742.6 nCPM)
- ASB4: (cell type enhanced, 59.0 nCPM)
- RER1: (cell type enhanced, 653.0 nCPM)
- ENSG00000290217: (group enriched, 34.7 nCPM)
- VASH2: (group enriched, 178.6 nCPM)
- SPPL2B: (cell type enhanced, 168.4 nCPM)
- TEKT3: (group enriched, 574.9 nCPM)
- DPP7: (cell type enriched, 1745.1 nCPM)
- ZNF174: (cell type enhanced, 3.8 nCPM)
- OR11A1: (group enriched, 4.2 nCPM)
- TMEM160 (transmembrane protein 160): (cell type enhanced, 433.1 nCPM)
- OARD1: (cell type enhanced, 286.9 nCPM)
- SLC22A23 (solute carrier family 22 member 23): (cell type enhanced, 429.1 nCPM)
- TMEM121B: (cell type enhanced, 11.0 nCPM)
- CUL2: (cell type enhanced, 290.8 nCPM)
- PPP1R36: (group enriched, 1275.4 nCPM)
- WFDC5: (group enriched, 17.9 nCPM)
- IQCF2: (group enriched, 3515.8 nCPM)
- NDUFA3: (cell type enhanced, 3263.1 nCPM)
- TMEM102: (cell type enhanced, 1.5 nCPM)
- CFAP97D1: (group enriched, 2392.5 nCPM)
- BLOC1S3: (cell type enriched, 96.1 nCPM)
- CXorf65: (cell type enriched, 2.0 nCPM)
- SELENOO: (cell type enhanced, 267.1 nCPM)
- USE1: (cell type enhanced, 226.0 nCPM)
- UBE2J1: (cell type enhanced, 2044.0 nCPM)
- TBC1D25: (cell type enhanced, 61.9 nCPM)
- AUNIP: (cell type enhanced, 186.0 nCPM)
- SPSB4: (cell type enhanced, 23.7 nCPM)
- ETNK2: (cell type enriched, 2339.1 nCPM)
- GLI2: (cell type enhanced, 84.2 nCPM)
- MEIG1: (cell type enhanced, 19.1 nCPM)
- CCL1: (group enriched, 2.5 nCPM)
- SNAP23: (cell type enhanced, 400.6 nCPM)
- NME1: (cell type enhanced, 103.4 nCPM)
- PTCH1: (cell type enhanced, 423.0 nCPM)
- PHF24: (cell type enhanced, 10.6 nCPM)
- ZNF286A: (cell type enhanced, 6.2 nCPM)
- KIF4B: (cell type enhanced, 6.8 nCPM)
- HSPB6: (cell type enhanced, 87.1 nCPM)
- LYPD4: (group enriched, 1505.5 nCPM)
- ESS2: (cell type enriched, 3408.1 nCPM)
- TESMIN (testis expressed metallothionein like protein): (cell type enhanced, 215.1 nCPM)
- SPMIP7 (sperm microtubule inner protein 7): (group enriched, 37.0 nCPM)
- SERP2: (cell type enhanced, 314.9 nCPM)
- NFILZ: (group enriched, 329.1 nCPM)
- RUBCNL: (cell type enhanced, 182.0 nCPM)
